Meckel syndrome 2
Homo sapiens, Alliance of Genome Resources disease annotations

A Meckel syndrome that has material basis in an autosomal recessive mutation of the TMEM216 gene on chromosome 11q12.2.

Identifier: DOID:0070116
Synonyms: Meckel-Gruber syndrome, type 2; Meckel syndrome type 2; MKS2
Parent terms: is a Meckel syndrome; is a polycystic kidney disease; is a Encephalocele; is a Ciliary Motility Disorders
Evidence codes: IAGP association of genotype and phenotype

Associated genes (1):
- TMEM216 (transmembrane protein 216): implicated, IAGP PMID:20512146; IAGP
